Organism: Mus musculus
Source: MSigDB 2026.2.Mm, Mammalian Phenotype Ontology

Members (29):
Frem1, Abl1, Muc2, Plau, Il6st, Loxl1, Rad23b, Agr2, Trp63, Mgat2, Jak3, Hoxd13, Plg, Smad3, Efemp1, Krt8, Il2, Gnai2, Errfi1, Rit1, Il10, Nfil3, Slc26a3, Apc, Ahr,
Raph1, Gt(ROSA)26Sor, Mark2, Ltbp4

Gene set: MP_RECTAL_PROLAPSE
downward movement and external appearance of the rectum through the anus
Exact source: MP:0000493
